PMC8020666-pnas.2015855118.sd09.xlsx-LPS 4 Human DRSG higherRes-Ensemble Gene Id IRF6
Homo sapiens, Enrichr library Rummagene transcription factors

Study: PMC8020666
Set type: gene sets mined from supplementary tables of open-access papers
Resource: https://rummagene.com/

Genes (491):
ABI3, ABTB2, ACER1, ACTN1, ADAMTS5, ADGRG1, ADPRH, ADPRS, AHR, AIDA, AIFM3, AKAP5, AKR1C1, AKR1C2, AKR1C3, AKR1C4, AKT1S1, ALDH1A1, ALDH2, ALKBH4, AMIGO1, AMPD2, ANKRD39, ANKRD42, ANTXR2,
AOC1, AP4M1, APBB1, AQP3, ARL3, ASGR1, ATF3, ATF5, ATP6V0E2, ATP6V1A, AUTS2, AVPI1, B4GALT4, B4GAT1, BACE1, BHLHE40, BMPR2, BPGM, BRCA2, BRPF3, C1QTNF1, C3, CA4, CACNA2D3, CACNB4,
CALHM2, CAMKK1, CARD9, CARS2, CASP4, CASP5, CASP7, CAT, CAVIN3, CBX8, CCDC112, CCDC200, CCDC86, CCM2L, CCN3, CCNA1, CCR5, CCRL2, CD1D, CD27, CD300LF, CD302, CD3G, CD79B, CD80,
CD86, CDC42EP5, CDC7, CDK5, CDKN2C, CEP135, CFAP46, CFAP54, CFAP92, CFB, CH25H, CHAC1, CHIT1, CHRNA6, CHSY1, CKAP4, CLCN1, CLDN9, CLEC10A, CLEC12A, CLEC12B, CLEC4F, CLIC3, CNDP2, CNNM2,
CNPY4, COBL, COL13A1, CPXM1, CRIM1, CRIP2, CRTAP, CRYBA1, CRYL1, CSRNP3, CSRP2, CTNNBIP1, CXXC5, CYP2S1, DAAM2, DACT1, DAPK2, DBP, DGKZ, DHCR7, DLEC1, DLG5, DMKN, DNAH8, DNAJB5,
DNER, DOK1, DOK4, DPEP2, DRAM1, DSC1, EDARADD, EEIG1, EHMT2, EIF1B, EIF4EBP1, ELF4, ELOVL7, EMILIN2, ENDOD1, ENHO, ENPP5, EPHA1, EPHA4, EPHB1, EPHB3, ERBB2, EXOSC4, EXOSC9, F10,
F2RL1, FADS1, FADS2, FAM114A1, FAM124A, FAM174A, FAM177A1, FAM184A, FAM78A, FBLN2, FBN2, FBXL8, FEZ1, FGL2, FHOD1, FNDC3B, FNIP2, FRMD7, FSBP, GAA, GALK1, GALNT14, GASK1B, GCHFR, GJB6,
GLIS3, GPC3, GPD2, GPR153, GPR155, GPR180, GRAMD1C, GRAMD4, GRK2, GZMB, GZMH, HAMP, HAS1, HEG1, HLA-DMB, HLF, HOMER3, HOXA5, HPCAL4, HSPA13, HYAL2, IFFO1, IFI44, IFNG, IGSF9B,
IL13, IL15, IL22, INKA2, INSC, INSIG1, INSR, IRF4, IRF8, ITGA6, ITGAL, ITGB4, ITPKB, JAK2, KDSR, KIAA0040, KLF6, KLHL14, KYAT1, L3MBTL3, LAMA3, LAMB2, LCK, LGR6, LIN54,
LMO2, LPAR2, LPL, LRP3, LRRC20, LRRC45, LSR, LSS, LTA, LTBP2, LUZP1, MAGI3, MAML2, MAPK3, MAPRE3, MARCHF3, MARVELD1, MCTP1, MEX3A, MGST2, MIA3, MKNK2, MN1, MOB3A, MPZL1,
MTARC1, MXD4, MYBPC3, MYD88, N4BP3, NDST2, NDUFA9, NEMP1, NLN, NLRC3, NMUR1, NOXA1, NPRL2, NR5A2, NSG1, NSUN7, NUAK1, NUAK2, NUB1, NUDCD1, NUDT16, OASL, OLFM1, OLFM2, OPRL1,
ORAI2, ORAI3, OSR2, OXSR1, P2RX1, P2RX4, P2RX7, P3H2, P3H4, PALD1, PALLD, PARD6A, PCID2, PDE1B, PDE1C, PDE4DIP, PDE6C, PDE6G, PDLIM2, PDYN, PER1, PGAP1, PGM5, PGPEP1, PHACTR1,
PIGA, PIGS, PIGX, PIM1, PLA2G4A, PLB1, PLCB4, PLEC, PLEKHG3, PLEKHH3, PLEKHM3, PLXND1, PNPLA1, PODN, PPP1R12B, PPP4R2, PRDM5, PRDX4, PREX2, PROC, PRPS2, PRR11, PRR12, PRSS22, PSD3,
PSMD5, PTMS, PUS3, PYGL, QPCTL, QSOX1, QTGAL, RAB3C, RAB5A, RANBP2, RANBP3L, RAP1GAP2, RAP2C, RARRES1, RASGRP3, RASSF1, RASSF6, RASSF7, RB1, RBMS1, RBPMS2, RGL1, RGS14, RHOU, RNASE4,
RNF152, RNF166, ROGDI, RPH3A, RPS6KA4, RTN4R, RUSC2, RWDD2A, S1PR1, SAMTOR, SCARB1, SCIMP, SCPEP1, SCUBE1, SDSL, SEMA3A, SEMA3C, SEMA4C, SEMA6A, SETD7, SFT2D2, SGPP2, SH3GLB1, SHROOM1, SIGLEC15,
SIN3B, SIRPB1, SIRPD, SIRPG, SIT1, SLC10A1, SLC12A8, SLC16A1, SLC16A12, SLC16A5, SLC19A1, SLC1A7, SLC22A1, SLC27A1, SLC2A9, SLC30A1, SLC39A5, SLC4A10, SLC52A1, SLC52A2, SLC6A13, SLC71A1, SMAD7, SMCO4, SMG7,
SNAI3, SNPH, SNX16, SOCS2, SORBS3, SOS1, SP110, SPAG6, SPAG8, SPECC1, SPINK1, SPON2, SPR, SRF, ST14, STAC, STK26, STX12, SULF2, SUOX, SWT1, TAF4B, TBC1D10A, TBC1D10C, TBC1D30,
TBC1D8, TCF7L2, TCFL5, TEX14, TFCP2L1, THAP2, TIGD3, TIPE3, TLE1, TMEM126B, TMEM200A, TMEM204, TMEM268, TMEM45B, TMEM54, TMEM62, TMEM63C, TNFAIP8, TNS3, TOM1, TOX2, TP53INP2, TRADD, TRAF4, TRIM35,
TRIM46, TRIM65, TRIM7, TRIM8, TRPM6, TSEN54, TSHZ1, TSPAN4, TSPAN5, TSSK3, TTC38, TTC39A, TTLL4, TTYH3, TUBB6, TXNL4B, UBALD2, UBASH3B, UBXN10, UCN, ULK2, VAMP1, VIPR2, VPS8, VSIG1,
VSIR, WARS1, WDR31, WDR81, WNK1, WNT5A, WNT7A, WT1, ZBTB10, ZCCHC12, ZCCHC18, ZFP64, ZNF296, ZNF385A, ZNF641, ZNRF1
